GO term: DNA endonuclease activity, producing 5'-phosphomonoesters
Species: Mus musculus
Database: Gene Ontology annotations
Description: Catalysis of the hydrolysis of ester linkages within deoxyribonucleic acids by creating internal breaks to yield 5'-phosphomonoesters.
Identifier: GO:0016888
Synonyms: endodeoxyribonuclease activity, producing 5' phosphomonoesters; endodeoxyribonuclease activity, producing 5'-phosphomonoesters
Parent terms: is a DNA endonuclease activity; is a hydrolase activity, acting on ester bonds
Child terms with annotated genes: deoxyribonuclease I activity (5); 5'-flap endonuclease activity (7); class II DNA-(apurinic or apyrimidinic site) endonuclease activity (1)
Aspect: molecular function
Evidence codes: IDA direct assay

Genes annotated directly (1):
- Endov (endonuclease V): enables, IDA PMID:12853604

Further genes annotated to more specific terms (13):
- Slx1b (structure-specific endonuclease subunit SLX1B)
- Mgme1 (mitochondrial genome maintenance exonuclease 1)
- Dna2 (DNA replication helicase/nuclease 2)
- Fan1 (FANCD2/FANCI-associated nuclease 1)
- Fen1 (flap structure specific endonuclease 1)
- Apex1 (apurinic/apyrimidinic endonuclease 1)
- Gen1 (GEN1, Holliday junction 5' flap endonuclease)
- Dnase1l3 (deoxyribonuclease 1-like 3)
- Dicer1 (dicer 1, ribonuclease type III)
- Dnase1l1 (deoxyribonuclease 1-like 1)
- Dnase1l2 (deoxyribonuclease 1-like 2)
- Exo1 (exonuclease 1)
- Dnase1 (deoxyribonuclease I)
